regulation of wound healing
Xenopus tropicalis, Gene Ontology annotations

Any process that modulates the rate, frequency, or extent of the series of events that restore integrity to a damaged tissue, following an injury.

Identifier: GO:0061041
Parent terms: is a regulation of response to wounding
Regulates: regulates wound healing
Child terms with annotated genes: regulation of blood coagulation (16); regulation of vascular wound healing (1); negative regulation of wound healing (12); positive regulation of wound healing (3)
Aspect: biological process
Evidence codes: IBA biological aspect of ancestor

Genes annotated directly (1):
- cadm4 (cell adhesion molecule 4): involved in, IBA

Further genes annotated to more specific terms (16):
- serpinf2 (serpin peptidase inhibitor, clade F (alpha-2 antiplasmin, pigment epithelium derived factor), member 2)
- tmx1 (thioredoxin-related transmembrane protein 1)
- serpine1 (serpin peptidase inhibitor, clade E (nexin, plasminogen activator inhibitor type 1), member 1)
- fgl1b (fibrinogen like 1B)
- f2r (coagulation factor 2 (thrombin) receptor)
- serpinc1 (serpin peptidase inhibitor, clade C (antithrombin), member 1)
- kng1 (kininogen 1)
- fgl1a (fibrinogen like 1A)
- fga (fibrinogen alpha chain)
- f2 (coagulation factor II, thrombin)
- fgb (fibrinogen beta chain)
- serpine2 (serpin peptidase inhibitor, clade E (nexin, plasminogen activator inhibitor type 1), member 2)
- fgg (fibrinogen gamma chain)
- klkb1 (kallikrein B1)
- plg (plasminogen)
- cpb2 (carboxypeptidase B2)
